GO Molecular Function Annotations 2015
Organism: Homo sapiens
Source: Harmonizome

SLC22A1, SLC6A2 (norepinephrine transmembrane transporter activity; Catalysis of the transfer of norepinephrine from one side of the membrane to the other. Norepinephrine (3,4-dihydroxyphenyl-2-aminoethanol) is a hormone secreted by the adrenal medulla and a neurotransmitter in the sympathetic peripheral nervous system and in some tracts of the CNS. It is also the biosynthetic precursor of epinephrine. (Gene Ontology, GO_0005333))
CBX1, CBX3, PER2 (histone methyltransferase binding; Interacting selectively and non-covalently with a histone methyltransferase enzyme. (Gene Ontology, GO_1990226))
GLTP, PLEKHA8 (glycolipid transporter activity; Enables the directed movement of glycolipids, compounds containing (usually) 1-4 linked monosaccharide residues joined by a glycosyl linkage to a lipid, into, out of or within a cell, or between cells. (Gene Ontology, GO_0017089))
ATP7A, ATP7B (copper-exporting atpase activity; Catalysis of the transfer of a solute or solutes from one side of a membrane to the other according to the reaction: ATP + H2O + Cu2+(in) -> ADP + phosphate + Cu2+(out). (Gene Ontology, GO_0004008))
SLU7, ZRSR2 (pre-mrna 3'-splice site binding; Interacting selectively and non-covalently with the pre-mRNA 3' splice site sequence. (Gene Ontology, GO_0030628))
SLC75A1, SLC15A2, SLC22A5 (antibiotic transporter activity; Enables the directed movement of an antibiotic, a substance produced by or derived from certain fungi, bacteria, and other organisms, that can destroy or inhibit the growth of other microorganisms, into, out of or within a cell, or between cells. (Gene Ontology, GO_0042895))
MSH2, MSH3, MSH6 (oxidized purine dna binding; Interacting selectively and non-covalently with oxidized purine residues in DNA. (Gene Ontology, GO_0032357))
AKR1B10, AKR1C1, AKR1C3 (indanol dehydrogenase activity; Catalysis of the reaction: indan-1-ol + NAD(P)+ = indanone + NAD(P)H + H+. (Gene Ontology, GO_0047718))
DNMT1, DNMT3A, DNMT3B, MGMT, TRDMT1 (dna-methyltransferase activity; Catalysis of the transfer of a methyl group to a DNA molecule. (Gene Ontology, GO_0009008))
PMVK (phosphomevalonate kinase activity; Catalysis of the reaction: (R)-5-phosphomevalonate + ATP = (R)-5-diphosphomevalonate + ADP + H(+). (Gene Ontology, GO_0004631))
GLYR1, HIBADH, PGD (phosphogluconate dehydrogenase (decarboxylating) activity; Catalysis of the reaction: 6-phospho-D-gluconate + NADP+ = D-ribulose 5-phosphate + CO2 + NADPH + H+. (Gene Ontology, GO_0004616))
RCL1, RTCA (rna-3'-phosphate cyclase activity; Catalysis of the reaction: ATP + RNA 3'-terminal-phosphate = AMP + diphosphate + RNA terminal-2',3'-cyclic-phosphate. (Gene Ontology, GO_0003963))
SLC52A1, SLC52A2, SLC52A3 (riboflavin transporter activity; Facilitates the directed movement of riboflavin into, out of or within a cell, or between cells. Riboflavin (vitamin B2) is a water-soluble B-complex vitamin, converted in the cell to FMN and FAD, cofactors required for the function of flavoproteins. (Gene Ontology, GO_0032217))
IPPK (inositol pentakisphosphate 2-kinase activity; Catalysis of the reaction: 1D-myo-inositol 1,3,4,5,6-pentakisphosphate + ATP = 1D-myo-inositol hexakisphosphate + ADP + 2 H(+). (Gene Ontology, GO_0035299))
CERT1, CPTP, SPNS1, SPNS2, SPNS3 (sphingolipid transporter activity; Enables the directed movement of sphingolipids into, out of or within a cell, or between cells. Sphingolipids are a class of lipids containing the long-chain amine diol sphingosine or a closely related base (a sphingoid). (Gene Ontology, GO_0046624))
GALE (udp-glucose 4-epimerase activity; Catalysis of the reaction: UDP-glucose = UDP-galactose. (Gene Ontology, GO_0003978))
SLC13A5, SLC1A6, SLC25A11, SLC25A12, SLC25A13, SLC38A7 (c4-dicarboxylate transmembrane transporter activity; Catalysis of the transfer of C4-dicarboxylate from one side of the membrane to the other. (Gene Ontology, GO_0015556))
SLC1A6, SLC25A12, SLC25A13, SLC38A7 (l-aspartate transmembrane transporter activity; Catalysis of the transfer of L-aspartate from one side of a membrane to the other. L-aspartate is the anion derived from aspartic acid. (Gene Ontology, GO_0015183))
CBR4, NQO2 (nadph dehydrogenase (quinone) activity)
ADRA1A, ADRA1B, ADRA1D, ADRA2A, ADRA2B, ADRA2C (alpha-adrenergic receptor activity; Combining with epinephrine or norepinephrine to initiate a change in cell activity via activation of a G protein, with pharmacological characteristics of alpha-adrenergic receptors. (Gene Ontology, GO_0004936))
SLC17A3, SLC22A12 (salt transmembrane transporter activity; Catalysis of the transfer of salt from one side of the membrane to the other. (Gene Ontology, GO_1901702))
IP6K1, IP6K2, IP6K3, PPIP5K1, PPIP5K2 (inositol hexakisphosphate kinase activity; Catalysis of the reaction: ATP + 1D-myo-inositol 1,2,3,4,5,6-hexakisphosphate = ADP + diphospho-1D-myo-inositol-pentakisphosphate. The isomeric configuration of diphospho-1D-myo-inositol-pentakisphosphate (PP-IP5) is unknown. (Gene Ontology, GO_0000828))
BICD1, PDCD6IP (proteinase activated receptor binding; Interacting selectively and non-covalently with a proteinase activated receptor. (Gene Ontology, GO_0031871))
OXCT1, OXCT2, SUGCT (coa-transferase activity; Catalysis of the transfer of a coenzyme A (CoA) group from one compound (donor) to another (acceptor). (Gene Ontology, GO_0008410))
MYLK, MYLK2, MYLK3 (myosin light chain kinase activity; Catalysis of the reaction: ATP + myosin-light-chain = ADP + myosin-light-chain phosphate. (Gene Ontology, GO_0004687))
NSMAF, STX4 (sphingomyelin phosphodiesterase activator activity; Increases the activity of the enzyme sphingomyelin phosphodiesterase. (Gene Ontology, GO_0016230))
ZBP1 (left-handed z-dna binding; Interacting selectively and non-covalently with DNA in the Z form, i.e. a left-handed helix in which the phosphate backbone zigzags. (Gene Ontology, GO_0003692))
FBL (histone-glutamine methyltransferase activity; Catalysis of the reaction: S-adenosyl-L-methionine + (histone)-glutamine = S-adenosyl-L-homocysteine + (histone)-N5-methyl-glutamine. (Gene Ontology, GO_1990259))
ADRM1, PSMD14, PSME1, PSME3, SFRP2 (endopeptidase activator activity; Increases the activity of an endopeptidase, any enzyme that hydrolyzes nonterminal peptide bonds in polypeptides. (Gene Ontology, GO_0061133))
SLC25A3 (phosphate ion carrier activity; Catalysis of the transfer of a solute or solutes from one side of a membrane to the other according to the reaction: phosphate (cyt) + H+ (cyt) = phosphate (mitochondrion) + H+ (mitochondrion). (Gene Ontology, GO_0015320))
